Organism: Mus musculus
Source: MSigDB 2026.2.Mm, Mammalian Phenotype Ontology

Members (5):
- Eef2k (eukaryotic elongation factor-2 kinase)
- Fst (follistatin)
- Grem2 (gremlin 2, DAN family BMP antagonist)
- Inha (inhibin alpha)
- Prkaa1 (protein kinase, AMP-activated, alpha 1 catalytic subunit)

Set: MP_INCREASED_PRIMARY_OVARIAN_FOLLICLE_NUMBER
greater than normal numbers of the ovarian follicle that is characterized by the presence of a single layer of granulosa cells
Exact source: MP:0011124
